Organism: Pseudomonas aeruginosa PAO1
Source: Gene Ontology annotations
Aspect: molecular function
Evidence codes: IBA biological aspect of ancestor; IDA direct assay; IEA electronic annotation; IMP mutant phenotype; ISS sequence or structural similarity

Genes annotated directly (2):
- PA2950 (reductase): enables, IDA PMID:19933806; IMP PMID:27965638; IEA; IBA
- fabI (NADH-dependent enoyl-ACP reductase): enables, IEA; ISS; IBA

GO term: enoyl-[acyl-carrier-protein] reductase (NADH) activity
Catalysis of the reaction: a 2,3-saturated acyl-[ACP] + NAD+ = a (2E)-enoyl-[ACP] + H+ + NADH.
Identifier: GO:0004318
Parent terms: is a enoyl-[acyl-carrier-protein] reductase [NAD(P)H] activity
